Kinase: Btk (Bruton agammaglobulinemia tyrosine kinase)
Organism: Mus musculus
Source: PTMsigDB
Category: kinase substrate sites curated by PhosphoSitePlus

Substrates and sites (4):
- Btk (Bruton agammaglobulinemia tyrosine kinase): Y551; Y375; Y617
- Q03267: S213; S214
- Ifngr2 (interferon gamma receptor 2): Y289
- Stat5a (signal transducer and activator of transcription 5A): Y694
